Organism: Homo sapiens
Source: Alliance of Genome Resources disease annotations
Evidence codes: IAGP association of genotype and phenotype

Associated genes (1):
- KCNE3 (potassium voltage-gated channel subfamily E regulatory subunit 3): implicated, IAGP

Disease: Brugada syndrome 6
A Brugada syndrome that has material basis in heterozygous mutation in the KCNE3 gene on chromosome 11q13.
Identifier: DOID:0110223
Synonyms: BRGDA6
Parent terms: is a Brugada syndrome
